Organism: Homo sapiens
Source: miEAA, NPInter mature

microRNAs (54):
- hsa-miR-1206
- hsa-miR-1208
- hsa-miR-1226-3p
- hsa-miR-1244
- hsa-miR-1245a
- hsa-miR-1246
- hsa-miR-1288-3p
- hsa-miR-1290
- hsa-miR-141-3p
- hsa-miR-183-3p
- hsa-miR-185-3p
- hsa-miR-186-3p
- hsa-miR-199a-3p
- hsa-miR-199b-3p
- hsa-miR-200a-3p
- hsa-miR-200b-3p
- hsa-miR-2054
- hsa-miR-218-2-3p
- hsa-miR-222-3p
- hsa-miR-28-3p
- hsa-miR-299-3p
- hsa-miR-30b-3p
- hsa-miR-30d-3p
- hsa-miR-30e-3p
- hsa-miR-3129-5p
- hsa-miR-3133
- hsa-miR-3134
- hsa-miR-3145-3p
- hsa-miR-3163
- hsa-miR-3167
- hsa-miR-324-3p
- hsa-miR-338-3p
- hsa-miR-34b-3p
- hsa-miR-34c-3p
- hsa-miR-377-3p
- hsa-miR-4269
- hsa-miR-451a
- hsa-miR-488-3p
- hsa-miR-490-3p
- hsa-miR-495-3p
- hsa-miR-500a-3p
- hsa-miR-532-3p
- hsa-miR-548d-3p
- hsa-miR-548m
- hsa-miR-548p
- hsa-miR-548s
- hsa-miR-548x-3p
- hsa-miR-595
- hsa-miR-629-3p
- hsa-miR-634
- hsa-miR-656-3p
- hsa-miR-708-3p
- hsa-miR-876-3p
- hsa-miR-877-3p

microRNA set: ZNF227
